Set: TG(22:6(4Z,7Z,10Z,13Z,16Z,19Z)/18:4(6Z,9Z,12Z,15Z)/22:6(4Z,7Z,10Z,13Z,16Z,19Z))
Species: Homo sapiens
Database: Harmonizome dataset HMDB Metabolites of Enzymes
Link: http://www.hmdb.ca/metabolites/HMDB55941
Set type: metabolite
Association: protein-metabolite associations by manual literature curation
Measurement: association by literature curation

Genes (34):
PNLIPRP1, LIPF, CPT2, CEL, CD36, PLB1, MGLL, PNPLA3, DGAT1, CPT1B, MOGAT2, CPT1A, APOA5, APOC3, DGAT2, LIPG, APOB, APOA1, MOGAT3, LIPC, MTTP, MOGAT1, PNLIP, CETP, PNPLA4,
P4HB, LPL, PNLIPRP2, LIPA, APOE, APOA4, CES1, SLC27A1, LIPE
